Nr2c2 (nuclear receptor subfamily 2, group C, member 2)
Mus musculus, TFLink, small-scale evidence

Targets (3):
- Ikbkb (inhibitor of kappaB kinase beta): inferred by curator [TRRUST]; PMID 16893890, 29087512
- Junb (jun B proto-oncogene, AP-1 transcription factor subunit): inferred by curator [TRRUST]; PMID 29087512, 11602259
- Nfkb1 (nuclear factor of kappa light polypeptide gene enhancer in B cells 1, p105): inferred by curator [TRRUST]; PMID 20080763, 29087512
